GO term: GPI-anchor transamidase activity
Species: Homo sapiens
Database: Gene Ontology annotations
Description: Catalysis of the formation of the linkage between a protein and a glycosylphosphatidylinositol anchor. The reaction probably occurs by subjecting a peptide bond to nucleophilic attack by the amino group of ethanolamine-GPI, transferring the protein from a signal peptide to the GPI anchor.
Identifier: GO:0003923
Parent terms: is a cysteine-type endopeptidase activity; is a transferase activity, transferring nitrogenous groups
Aspect: molecular function
Evidence codes: IBA biological aspect of ancestor; IDA direct assay; IEA electronic annotation; IMP mutant phenotype; NAS non-traceable author statement; TAS traceable author statement

Genes annotated directly (1):
- PIGK (phosphatidylinositol glycan anchor biosynthesis class K): enables, IMP PMID:10793132; IDA PMID:35551457; IDA PMID:37684232; TAS; 2 more

Complexes and other annotated entities (1):
- GPI-anchor transamidase complex: enables, NAS PMID:12802054
